Enuresis
Homo sapiens, DisGeNET, all sources

UMLS: C0014394
Class: Disease or Syndrome

Score 0.1 to 0.3 (16):
- AGXT (alanine--glyoxylate aminotransferase)
- CLCNKB (chloride voltage-gated channel Kb)
- DLG3 (discs large MAGUK scaffold protein 3)
- ELN (elastin)
- KCNJ10 (potassium inwardly rectifying channel subfamily J member 10)
- SLC12A3 (solute carrier family 12 member 3)
- UMOD (uromodulin)
- LRIG2 (leucine rich repeats and immunoglobulin like domains 2)
- SLC25A13 (solute carrier family 25 member 13)
- ZMYND11 (zinc finger MYND-type containing 11)
- NPHP3 (nephrocystin 3)
- TAX1BP3 (Tax1 binding protein 3)
- MLXIPL (MLX interacting protein like)
- FAM20A (FAM20A golgi associated secretory pathway pseudokinase)
- HPSE2 (heparanase 2 (inactive))
- P2RX5-TAX1BP3 (P2RX5-TAX1BP3 readthrough (NMD candidate))

Score below 0.1, mostly text-mined (11):
- AMY1A (amylase alpha 1A)
- AMY1B (amylase alpha 1B)
- AMY1C (amylase alpha 1C)
- AVP (arginine vasopressin)
- AVPR2 (arginine vasopressin receptor 2)
- CRH (corticotropin releasing hormone)
- KRT7 (keratin 7)
- NOS1 (nitric oxide synthase 1)
- TAL1 (TAL bHLH transcription factor 1, erythroid differentiation factor)
- SCLY (selenocysteine lyase)
- IGAN1 (IgA nephropathy)
